SPATS2 (Homo sapiens): relations recorded in curated interaction databases

SPATS2 interacts with AKR7L (BioGRID) [PMID 33961781]; ANAPC15 (BioGRID) [PMID 33961781]; AP2M1 (BioGRID) [PMID 34133714]; APP (BioGRID) [PMID 21832049]; BORCS6 (IntAct/BioGRID) [PMID 26186194, 28514442, 33961781]; CAPN12 (BioGRID) [PMID 33961781]; CDC5L (IntAct) [PMID 31413325]; CEP43 (IntAct/BioGRID) [PMID 26638075]; CFTR (IntAct) [PMID 36012204]; CHD3 (BioGRID) [PMID 28977666]; CLK3 (BioGRID) [PMID 33961781]; DAPK1 (IntAct/BioGRID) [PMID 29513927]; DCAF4 (BioGRID) [PMID 37689310]; DDRGK1 (BioGRID) [PMID 32807901]; DISC1 (IntAct) [PMID 31413325]; E2F4 (BioGRID) [PMID 35253629]; EFTUD2 (BioGRID) [PMID 28515276]; EHHADH (BioGRID) [PMID 33961781]; EIF4A1 (BioGRID) [PMID 35271311]; ERLEC1 (BioGRID) [PMID 33961781]; ESR1 (IntAct/BioGRID) [PMID 31527615]; ESR2 (BioGRID) [PMID 29509190]; EXOSC4 (BioGRID) [PMID 33961781]; FAM50A (BioGRID) [PMID 35271311]; FAM98A (IntAct/BioGRID) [PMID 28514442].
SPATS2 interacts with FGFBP1 (BioGRID) [PMID 33961781]; FMR1 (IntAct) [PMID 31413325]; GAGE2D (BioGRID) [PMID 33961781]; GAGE8 (BioGRID) [PMID 33961781]; GNL2 (BioGRID) [PMID 33961781]; H1-1 (BioGRID) [PMID 33961781]; H1-4 (BioGRID) [PMID 33961781]; H1-7 (BioGRID) [PMID 33961781]; HDLBP (BioGRID) [PMID 36244648]; HNRNPH1 (BioGRID) [PMID 26760575]; HNRNPL (BioGRID) [PMID 28611215]; HNRNPU (IntAct/BioGRID) [PMID 26496610]; HSP90AA1 (BioGRID) [PMID 35271311]; IFI16 (BioGRID) [PMID 25693804, 31665637]; ISG15 (BioGRID) [PMID 33024031]; KCNE3 (BioGRID) [PMID 33961781]; KCTD10 (BioGRID) [PMID 31280863]; KIF11 (IntAct/BioGRID) [PMID 26496610]; KIF14 (BioGRID) [PMID 31586073]; KRR1 (BioGRID) [PMID 33961781]; LIN28A (IntAct) [PMID 34816099]; LINC02910 (BioGRID) [PMID 33961781]; LRRC59 (BioGRID) [PMID 32788342, 34079125]; LRRK2 (IntAct/BioGRID) [PMID 29513927]; LTBR (IntAct/BioGRID) [PMID 26186194, 28514442, 33961781].
SPATS2 interacts with LURAP1 (BioGRID) [PMID 33961781]; MAGEA9 (BioGRID) [PMID 33961781]; MAGEA9B (BioGRID) [PMID 33961781]; MAGEB2 (BioGRID) [PMID 33961781]; MAPKAPK2 (BioGRID) [PMID 33961781]; MEN1 (BioGRID) [PMID 35850772]; MKI67 (IntAct/BioGRID) [PMID 26949251]; MOB3C (BioGRID) [PMID 37536630]; MRFAP1L1 (BioGRID) [PMID 33961781]; MYC (BioGRID) [PMID 35013218]; MYCN (BioGRID) [PMID 35013218]; NRAS (BioGRID) [PMID 22939629]; NUP62 (BioGRID) [PMID 33961781]; OGT (BioGRID) [PMID 32994395]; PCM1 (IntAct/BioGRID) [PMID 26638075, 34079125]; PHAX (IntAct/BioGRID) [PMID 26496610]; PPIE (BioGRID) [PMID 27684187]; PRKRA (BioGRID) [PMID 33961781]; PSMC3 (IntAct/BioGRID) [PMID 26186194, 28514442, 33961781]; RAF1 (BioGRID) [PMID 36244648]; RBM4B (BioGRID) [PMID 33961781]; RET (BioGRID) [PMID 26638075, 34079125]; RIGI (BioGRID) [PMID 32513696]; RMDN3 (BioGRID) [PMID 32877691]; RNF113A (BioGRID) [PMID 35819319].
SPATS2 interacts with RPL10 (IntAct/BioGRID) [PMID 26496610]; RPL13 (BioGRID) [PMID 33961781]; RPL26L1 (BioGRID) [PMID 33961781]; RPL3 (BioGRID) [PMID 33961781]; RPL7A (BioGRID) [PMID 33961781]; RPS10 (BioGRID) [PMID 33961781]; RPS20 (BioGRID) [PMID 34079125]; RPS6 (BioGRID) [PMID 33961781]; RPS8 (BioGRID) [PMID 33961781]; RTCB (BioGRID) [PMID 35271311]; RUSF1 (BioGRID) [PMID 33961781]; S100A2 (BioGRID) [PMID 33961781]; S100P (BioGRID) [PMID 33961781]; SENP3 (BioGRID) [PMID 33961781]; SERBP1 (BioGRID) [PMID 34079125]; SERF2 (BioGRID) [PMID 33961781]; SOX2 (BioGRID) [PMID 34732716]; SPCS1 (BioGRID) [PMID 33961781]; SRPK1 (IntAct/BioGRID) [PMID 23602568]; STAU1 (BioGRID) [PMID 36232890]; SURF6 (BioGRID) [PMID 33961781]; SYCE2 (BioGRID) [PMID 33961781]; TNFRSF1B (BioGRID) [PMID 33961781]; TNFRSF8 (IntAct/BioGRID) [PMID 28514442, 33961781]; TRIM10 (BioGRID) [PMID 33961781].
SPATS2 interacts with TRIM25 (BioGRID) [PMID 29117863]; TRIM44 (IntAct/BioGRID) [PMID 28514442, 33961781]; TRIM67 (BioGRID) [PMID 36215168]; TUBA8 (BioGRID) [PMID 33961781]; WHAMMP3 (BioGRID) [PMID 33961781]; WIF1 (BioGRID) [PMID 33961781]; WWP2 (BioGRID) [PMID 31048545]; XPO1 (BioGRID) [PMID 26673895]; ZNF668 (BioGRID) [PMID 33961781]; ZNRD2 (IntAct/BioGRID) [PMID 28514442, 33961781]; ZRANB1 (BioGRID) [PMID 35944360].